# SM3L.ap

Organism: Caenorhabditis elegans
Source: WormBase anatomy annotations

post-embryonic cell of pedigree SM3L.ap

Genes expressed here (1):
- dig-1 (Mesocentin): WBPaper00028377

Identifier: WBbt:0007340
Parent terms: is a post-embryonic cell
